Organism: Homo sapiens
Source: Harmonizome dataset COMPARTMENTS Text-mining Protein Localization Evidence Scores
Set type: cellular component
Association: protein-cellular component associations from automated text-mining of biomedical literature
Measurement: association by text-mining

Genes (169):
SRY, AMELY, ZFY, AMELX, ZFX, SHOX, TSPY10, TSPY3, TSPY1, DAZ2, DAZ1, RPS4Y1, CDY1B, PRKY, USP9Y, RBMY1A1, KRTAP9-3, UTY, CDY1, CDY2A, CD99, RPS4X, DAZL, PRKX, DDX3Y,
DMRT1, SPRY3, PTER, SOX3, DAZ3, ZNF271P, VCX, VCX3B, VCX2, RBMX, SOX9, NR1I2, VCX3A, ELP1, KDM5C, ZNF396, H1-1, ARSD, STS, SERPINA6, ZNF397, SNX22, RBMXL1, PLCXD1, EIF3I,
QRSL1, HSFY1, HSFY2, H2AX, ACP1, OR1L6, PPP2R3B, HSFX2, HSFX1, BRCA1, IL3RA, ARSL, KDM5D, CSF2RA, HGS, VCY, VCY1B, SMAD5-AS1, AKAP17A, PCDH11X, SYCP1, TFRC, TRIM46, DDX3X, SLC25A6,
RBMY1F, UBE2A, TBL1Y, SARNP, CROCC, IPO4, MID1, KDM6A, UBE2H, CD34, RBMY1J, RHD, AMH, ENAM, CAPG, BEGAIN, ZNF24, APEX2, BSX, DAZAP1, SPO11, SYCP3, RPS19, CDK11A, ZKSCAN7,
NOL9, NR0B1, CHRND, FOXL2, SYCE2, ZBTB48, ALDH4A1, ABO, TUFT1, RHCE, KRTAP1-3, WASH6P, MED15, REC8, AR, UBL4A, UBR2, PRDM9, HBE1, F13B, CBX3, HVCN1, TMOD3, KRTAP1-1, DSG4,
ERV3-1, KCNK6, XG, GPR143, FSHB, UBE2N, HLA-C, HERC2, FGA, PDLIM3, SLX4, AMHR2, MNX1, UBE2B, VAMP7, CBX1, HIPK3, PAX9, CRLF1, DUX4L6, MRPL12, SRM, HLA-DPB1, ERAS, HBG2,
TPD52, DNAH9, KHDRBS3, TOX, ATRX, VSX1, RAD51, MACROH2A1, FOSL1, ESD, MLH1, FHL1, KIT, MC1R, INSL3, PRSS21, BCR, MTHFR, CD68

Set: y chromosome
The sex chromosome present in males of species in which the male is the heterogametic sex; generally, the sex chromosome that pairs with the X chromosome in the heterogametic sex. The Y chromosome is absent from the cells of females and present in one copy in the somatic cells of males. (Gene Ontology, GO_0000806)
